Tfcp2l1
Mus musculus (genes given as human orthologs), Harmonizome dataset JASPAR Predicted Mouse Transcription Factor Targets 2025

transcription factor CP2-like 1.  (NCBI Entrez Gene Database, 29842)

Link: https://ncbi.nlm.nih.gov/gene/81879
Set type: transcription factor
Association: target gene-transcription factor associations predicted using known transcription factor binding site motifs
Measurement: association by computational motif search

Genes (2500):
SYCP3, PRAMEF7, KRTAP4-5, VN1R5, ALYREF, FBXW12, KLK1, LOC107987479, EIF1AY, ZNF429, ZNF34, SPIN2B, ZNF845, FAM9B, DEFA6, LILRB5, SERPINA3, DFFB, OR4C15, CYP4F2, OR2AG2, ZNF592, MAGEA10, RNASE3, MRGPRX1,
LY6S, GBP6, OAS1, MMP28, PRL, SPOP, GNG2, CCL21, MOGAT2, VAPA, SHISAL2B, CES2, CYP4F8, HSD3B1, SIDT2, KLC3, RGS9BP, HSPA1B, ZNF780A, SLC23A1, ALPP, SPCS3, ZNF724, FLT1, ATP2B4,
SLC60A2, PHF11, PTPMT1, TRIM5, SBDS, RAB33B, ZNF892, RTN4R, F13A1, SLC6A20, H2BC13, PPY, ZNF367, DUSP12, CPNE2, PLA2G5, CES3, CLPTM1, NANOS1, MRPS34, CYP3A5, GGNBP2, ALPK3, ZNF746, EPB41,
BAK1, KIAA0753, AHNAK2, CSTA, RASSF3, CLDN34, BCL7C, MKI67, CDC34, PAGR1, KRTAP4-3, C1QTNF12, SENP2, CD209, ISLR, ISLR2, RTL8C, ATP6V0B, FA2H, RBKS, BABAM2, SLC25A30, NRARP, SPTLC2, ACAP1,
PLXNA1, DOCK6, KCTD21, SPNS1, KIAA2012, ATL2, AREG, USP35, TTF2, IFNA7, CDH15, RSAD2, SNX25, PHF2, CHUK, ANG, CNDP2, CYTH1, DZIP3, CIP2A, RDH16, LSM4, CD200R1, GJC2, TIAL1,
CLEC4M, LAMA5, OSBPL5, TXNDC17, RFLNB, ZAP70, TCEAL6, AGTRAP, RYR2, NDUFA2, INPP5A, RNF26, H2BC4, ZNF438, ANKRD44, ERCC6, SSX4B, SLC22A5, PSMB9, TOPAZ1, ADSS2, DGAT2, MRGPRE, VAMP2, SACK1H,
NOL6, HTR4, PRMT6, RNF7, GSTM1, STK39, ERC2, AFG2A, MAPK11, FZD9, NPR2, TBC1D16, CCDC40, SZRD1, LY6L, LCE5A, CD55, GGT6, GAL3ST3, LOXL1, AMDHD2, BAMBI, SLFN11, CALCR, SLC25A2,
SLC16A6, ATP1A4, GNAI3, SHISA4, TMEM212, CDKN2D, UNC93A, SPPL2A, CAMKK1, LACTB, RAB43, DGKD, NFYB, PDCD2L, EME2, SOAT1, ENDOU, SH2D3C, PPP1R2B, PDLIM5, PIEZO1, DPF3, FAM177A1, UTRN, KPNA3,
CALM2, FBXW7, CYP2J2, ZNF787, MAP3K3, PRRX2, MARCHF9, LONRF2, EPHB4, PIP4K2C, OR5P2, SUPT20HL2, PSMA7, SS18L1, RASA2, MAPK4, TMEM117, PCDHB5, BRD1, CRTAC1, TRMU, NOG, MED12, DPEP2, PPIC,
EIF4E3, H2AL3, ATPAF2, DMBX1, RNF146, PHYHD1, CAPN2, TEX261, IFNL2, CEBPA, AP5B1, RAB17, LZTS1, ARF3, FAM120A, PRR33, FAM25G, TSTD1, ADRM1, CSTB, CLK3, PRDX5, CPEB1, POU2AF3, SMOX,
AHCYL1, S100A9, WEE1, CABLES2, CDK1, ZNF233, RNF180, THEM5, RB1, ESYT3, FBXO41, CWC22, SEC14L2, CDC5L, CEP104, ZBTB10, FEM1C, FAM3C, SLC27A3, NACC2, ADAM20, AEBP1, SH3TC1, TENT2, MCRIP2,
PIANP, RPL7A, MED22, DPYSL3, ST14, TBC1D8, RHBDL1, TACR1, NLRP9, NUDT6, ARHGAP45, EPHB1, ZNF395, GPRIN1, SYCP2, INS, SLC25A34, DHX58, OR4X2, CSNK1D, CTSZ, RHOD, NCAPG, GPSM3, CD82,
HECTD1, ICMT, SPINT1, NEDD1, TMTC1, SIK2, PPP3CA, TMEM9B, USP12, ADAM33, C1QTNF1, DEFB119, RNF217, PCNX3, PCNX2, RHBDD3, FKBP2, NPRL3, TTC13, ARV1, SERPINB6, CIB4, UBXN2A, LIFR, ARHGEF3,
ATP23, CDC42EP2, AK8, KLHL30, REXO2, TTLL10, CLEC2D, P2RX1, PHF1, TSPAN9, SMAP2, NLRP4, MXD3, OCLN, RHOH, ST6GALNAC3, ACD, CELSR1, ATMIN, MSH3, DHFR, CLIP2, LGALS3, DLGAP3, BSPRY,
DDX59-AS1, TMEM210, PPP1R3D, NUDT16, POLL, DPCD, MLKL, KRT6C, FBXO32, RNF144A, RFFL, MAP4K2, GLP1R, P3H4, EXOSC10, LOC102724428, SCAMP5, TERF2IP, LRIG1, NUTF2, OR14C36, DOCK11, FANK1, PCTP, CHCHD4,
SOAT2, RIPOR3, CCNE2, MAFG, GZMM, XKR8, NPRL2, SEMA4D, INSYN2A, THBS3, TSSC4, PRELID1, EMILIN1, SLC7A14, PHF10, PMPCA, ENTR1, ZIC1, KAT6A, SLC33A1, SCN1B, PAFAH1B3, SOX8, QDPR, LMO1,
RREB1, TMT1A, CD248, NELL2, CRHR1, TUBB, RMI1, SLFN12L, MVB12B, H2AC19, NFE2L1, LTBP3, ASNS, CREB3L4, TRIM14, CCNE1, INAFM1, PDE4C, SLC38A1, CHST2, KIF12, TMEM141, PDE4DIP, ENTREP2, THUMPD1,
SMARCD2, SRFBP1, ETF1, TUBA3C, SURF6, NEIL2, DHX32, BGLAP, SLPI, MEX3D, MAGEB6, SLURP1, FLII, SIPA1L2, ADA, IGF2BP3, CCDC9, ARL8A, SERPINB1, CRTC3, CCDC57, KAZN, CISD3, TADA2B, NRBP2,
MCM7, PMEPA1, SMPD1, PTPRF, TIMM44, PRELID3B, MAPRE2, KLRC1, GPIHBP1, ZCCHC24, CLCNKA, ARMH4, VASP, PRMT1, OR5B3, ALKBH2, RNF215, CHCHD10, PPP1R12A, MPZ, TINCR, PITRM1, ADCY6, SERPINB9, ANKRD34C,
ROCK1, CACNA1H, LEFTY1, SUDS3, REX1BD, WNT7B, EIF4A3, LMX1A, SEPHS2, AGXT, CFAP92, RBPMS, N4BP2, ASTN2, GSTZ1, NRG2, TDRD6, TMEM271, GGH, NNT, TCP10L, NAT14, MYO1E, NCKAP5L, BTG3,
PTF1A, SLC25A15, PPP1R14D, KRT17, RMDN3, EZH2, NEXN, SLC16A14, KLHL29, TSEN54, TEKTIP1, CRABP1, DSG1, COX6B2, PIK3R1, LOC107985101, SIGLEC9, GNL1, PDXDC1, MPV17L, MINAR1, BTC, IFNAR2, ZFAND4, ECEL1,
KCTD3, KCNK4, CNPY3, GRIN2C, COL2A1, ZMYND19, HID1, POLR2I, ZFTA, FZR1, CABP4, RNF2, RASL11B, TMEM278, CA6, MTSS2, PTPRJ, HMOX1, LMNB2, WWTR1, ZNF316, EDN2, GAL3ST4, ATOX1, PPDPF,
SEPTIN11, PLEKHF2, H1-7, STK24, DSCAM, BHLHE40, FYCO1, ABLIM3, BOC, ARSG, ZMIZ2, RTN4, MAVS, VAX1, DNAH7, NKX1-1, EPHB6, SPEM1, RMND5B, TMEM201, RPH3AL, SRRM3, NTNG2, PAQR6, RETREG1,
SLC9A2, HTRA4, RALB, NCAPH, CMYA5, STX4, EWSR1, TIMP2, BICC1, CEP164, WWP1, CD300E, POLD2, CNKSR1, RBMS1, TCFL5, HRH2, PRPH2, CACNA1B, POTEA, DDR1, MYF6, SCX, PDZD4, MRPS5,
ZNF2, PGF, RSPH9, WASL, NCOA6, PIGV, APOL3, MAF1, PIGO, ARRDC1, TMEM176B, ATG16L2, B3GNT6, ALDH3B2, FAM217B, SLC27A5, IRX2, TAB2, TJP2, RARS1, RRM2B, IL11RA, JAZF1, MAP3K11, BACC1,
SSH2, KIRREL1, ANKRD27, ZNF580, MESP1, MON2, CMTM2, SLC66A1, ABHD12, SMARCC1, UBL4A, VSX1, LIM2, LIPE, CASKIN2, ITGB5, ST8SIA6, SRGAP2, EXOSC8, MYCN, DES, CCDC28B, LTC4S, SLAIN2, ANXA6,
BTBD10, TMEM50A, AQP5, IGHMBP2, CACNB1, DIAPH1, SNAPC3, SH3D19, NASP, LGALS12, SEM1, ABHD8, NUP50, RUNX1, NRAS, KRT78, CA3, TMEM221, BAX, PABPN1L, AFF2, DSN1, NUP153, KRTAP5-2, DCLK3,
DDX56, LPAR5, LOXL2, SPSB3, SOS1, HOXD13, BABAM1, PRNP, CARMIL3, SMIM1, FAH, EMILIN3, SLC49A3, AGO4, AMZ1, FRRS1L, ADAMTSL4, FAM163A, PGRMC1, LY6G6C, C2CD2L, FNBP1, PPP3CB, TDRD3, BEND7,
PLPP2, GALK1, SLC6A4, KCNIP3, PCDHGA8, STRIP1, PAXIP1, CYREN, PITPNM3, SMIM44, SLC35E4, XPO4, TTC7A, EI24, MCUR1, GRID1, SUSD1, GRN, CDC23, MPLKIP, ZNF879, PCDHA4, KREMEN1, C1QL3, GRAP2,
ARL2, UBE2V1, PCSK6, SCT, CHST15, CTRB1, LSM6, BBS5, KARS1, HPX, HMX1, CDC27, MYL4, REPS1, FSTL3, AK1, EHMT1, OR3A1, NALCN, OR6C70, NPPC, CMTM7, TCF7L1, FOXP4, SLC25A21,
TTBK1, UFSP1, AZIN1, CHRD, C1QTNF5, SHISAL1, STAU1, CCDC169, CDK9, CSHL1, LRP12, SOCS5, NIM1K, FOXL3, DGLUCY, EFNB3, RNASE1, TMEM43, SPNS2, XRCC1, ZBTB8B, TRIM36, MRPL41, CLTB, GPRIN2,
HTR1B, CEBPG, TTC7B, MED13, PLA2G3, QPCTL, SLC16A7, INSRR, HPDL, DSPP, SETD6, HSPB1, PRSS2, LGALSL, ISM1, PGGT1B, GRIK5, CEACAM16, RCOR3, CD276, SLC24A4, MRPS35, RUNDC3B, DAXX, IP6K3,
TRAPPC4, KNG1, FOXO6, CPM, ALAD, PANX1, FAM110A, AP3S1, FHL2, PIP4K2A, CNOT10, S100B, LIN28B, HIPK1, CSRP1, TRPM4, STK4, GTF2H2C, FBXO36, FGD3, PITPNM2, PTPRZ1, ACYP2, KIAA1755, ABCG1,
REEP5, CHRNA3, SPAG9, EIF2AK2, SATB1, LHFPL7, PKMYT1, TCF20, PPM1H, NCCRP1, SPINK9, RCOR1, TF, PSMB5, DIS3L, OBSCN, SLC35D2, MNMIP1, ZFP64, UBQLN1, GLS2, HECA, FOSL1, DAND5, BROX,
NUPR1, PLPP6, LBR, TSPAN6, OR10G3, BIN2, DOK6, ZNF365, TEP1, SGCB, LRFN4, MFAP1, SHANK3, KCMF1, SIAH2, KLHL2, SCO2, DAG1, CUX2, ST20-MTHFS, KCTD11, TIRAP, ITGB4, PCDH10, ECT2L,
HIBCH, OR2T5, JCAD, CHST10, FAHD2A, SETDB1, MSANTD5, ANAPC11, POC1B-GALNT4, RABEPK, NDC80, ANXA9, TAS1R3, AP3D1, TMED4, CREB3L1, ZNF597, EFNA5, MSX1, RAB14, MYBL1, YJU2B, NPLOC4, PWWP2B, IRX1,
PSD4, TP53I13, RABGAP1L, FBXW8, GYG1, BBLN, CNOT1, MYO15A, SEPTIN1, SLC39A4, MCRS1, RAB4B, TMTC2, CELF5, CEMIP2, RPP14, HTD2, EFNA4, ANK1, CCT7, GJD3, RAN, KCNE5, GPS1, SDAD1,
ENC1, C1QTNF6, GUCY1B1, CCDC102A, KCNA3, USP38, OR6B3, POMT2, PYGO1, COL18A1, DNMT3B, ABR, B3GAT3, SCARF2, SLC39A14, RHEBL1, PLIN4, NECAP2, BBS4, TEAD3, TRPC3, YPEL3, EIF5, ELOF1, CCDC185,
PHF21B, CNOT6, SLC25A43, EXT2, UCK2, RUSC2, NCKAP1, UQCC1, HCCS, CRYBB3, ENDOD1, SIRPB1, CHST8, ADORA1, MIPEP, ZFAND5, PDGFC, ARL5A, COMMD5, ARID3A, XPO1, HLCS, ZNF513, EPB41L4A, APOA5,
VMO1, PTPRCAP, PTK6, RAMP3, TMUB1, FBXO11, PRUNE2, PFDN4, GABBR2, MYO7A, ACADSB, IKZF5, PAX8, MARCHF4, KRABD1, MTCL2, NOTCH1, SLC25A27, CYP39A1, SIPA1, LRRN4, CDC42EP4, INTS12, GTSE1, CDC37,
TM6SF2, SLC12A7, PALD1, TRAPPC14, TTYH3, PTPN12, IL12RB1, CASQ2, GNS, ANAPC16, FFAR3, CRHR2, TOP2A, VANGL1, KIF18B, CATSPER4, GPN2, CCNT2, DEFB4B, DQX1, MC3R, LCMT2, MAPDA, FAN1, PADI4,
STT3B, FIG4, RASA3, SMARCB1, HS2ST1, SELENOF, MAP3K7, CLVS2, RPH3A, RUVBL2, TCL1B, HSPH1, TCERG1L, SLC35A3, SGCG, CFAP99, MCUB, N4BP1, SLC16A9, MYL12A, MYOM1, PLEKHG2, UBE2E1, CTTNBP2, HDGFL3,
PDXK, PBLD, CLEC14A, ANO9, LINS1, GJA3, ADIG, CCAR1, UGGT1, SLC7A5, INTS6, RAI1, PTTG1, PINK1, GRIK4, ZNF286A, INO80, MYO7B, NUMBL, TANC2, PIRT, OR10H2, PTCRA, CALML5, CHEK1,
FBXL15, FAM234A, STPG3, DBN1, SACK1G, MGAT4A, FAM184A, RRAGD, LMO4, SP5, UAP1L1, SMC6, SLC34A2, METRN, KLHL20, PRKD2, PNPLA2, CHMP2B, SAP30L, FN3KRP, FRMD4B, ALOX12, PBX2, AKAP1, NAB1,
SELENBP1, PABPC1L2B, ERICH4, SERP2, CLCN3, UTP14C, HSPA5, ANXA2, DOCK10, RIMS1, PTP4A1, TIGD5, TXNL1, WDR7, GJB6, HSD11B2, KCNH2, DDX27, ELF3, TEDDM1, KCTD7, PRDX1, SPAG17, DYNLT4, IER5L,
CCDC82, PJVK, ARHGEF1, DCXR, LUC7L3, GATM, PLK5, OGDH, SGO2, INPP5E, VPS37A, TUBGCP4, SDK2, NINJ1, BTBD17, TOR3A, PPT2, TRIP11, HECW1, CGNL1, LDB2, S1PR4, ANLN, LRP2, WDR27,
SON, MYRF, SYTL4, SLC15A4, PCK1, CEACAM21, UBA52, GPR3, ANKRD60, ASPH, H2AC4, MRTO4, UBR4, EMC1, PRPF3, GOLT1A, ANTKMT, PTPRH, GRIN3A, CASR, TRIM22, UFM1, SLC6A7, VRTN, PNMA8B,
SYPL2, EGFR, SLC13A5, ITGAV, LMAN2L, TAF9, CELA3A, CCNJ, YPEL2, NSG2, DPYSL4, TEX26, HIVEP1, TMC8, RBFOX2, OSTF1, NMRK1, RNF149, SHARPIN, SLC5A6, SRPK1, CERS6, LHX5, TNPO2, SEC31B,
CIMIP2B, SGPL1, ETV5, EIF3J, NSUN5, USB1, CDC20, DENND5A, PTPRS, CELA2A, BATF2, ARTN, UST, TMEM138, RPIA, E2F8, CCL27, JPT2, KPNA7, ARPC1A, KHDRBS1, TUSC1, SMAD6, ZYG11A, TMF1,
TMEM276, ZFTRAF1, MKNK2, FBLL1, DIRAS2, HSPB9, AP2A2, RBM44, LCK, HINT2, AKR7L, SLC35D3, LRRC71, APLP2, WIPI1, AIG1, TGFBR3, SRMS, FAM187A, GARNL3, PTGDR, STK32C, HNF1B, RPS6KC1, RASD2,
DIP2A, VGLL4, ATG9A, VCPKMT, NICOL1, SEL1L3, ANAPC1, ABAT, MAPK8IP3, KHK, ACTR1A, APRT, ZBTB44, TMEM175, GKN1, NRIP1, SH3GLB2, FOXE3, DNAJC16, COASY, HOGA1, DAB2IP, MRPL21, CCDC182, ATP4A,
KIFC2, VWA7, RGMB, TSC22D4, PWP2, GSAP, MAPKAPK2, MEAK7, DHX30, HYAL3, GHRH, SLC43A2, ZBTB16, RELN, DSC3, PIAS4, CMIP, DIDO1, VEGFC, CCDC188, CTSD, KLHL24, RPP40, NDUFS6, MRPL36,
OR2Y1, PRICKLE1, MAGED2, LRRC1, PRR22, KLHL26, SMURF1, SKIL, MAP4K5, TOR1A, CX3CL1, FGF8, CD93, HOXC5, GPAT4, RNF44, DGCR8, GLB1L2, PCDHB16, ZBTB46, NR1I2, GABRA5, WSB2, CRYBA2, CALML3,
KCNV1, CA13, CCDC38, ST3GAL1, GPR135, ALS2, RBP4, AFAP1L1, TMEM88, UCN, GPR31, SAXO1, LIN9, SUSD2, PCYOX1, NDRG1, PCSK5, MPST, GTSF1L, AHCY, NAGS, PRXL2B, OTOP2, VPS4B, CFAP97,
HMBOX1, INTS9, SEC13, EIF3K, MAP4K1, WNT10B, OSBPL6, SLC22A3, BSN, SGSH, SLC26A11, KIF20B, RPS21, FKBP10, NIPAL3, PYM1, ARPC5L, TANGO2, ARVCF, MRTFA, TTC34, CBX4, SELENOV, DCUN1D3, MAGOHB,
KRT82, GRM4, PSPN, ANKRD9, RAD54L2, APLNR, PRICKLE4, MTHFD1, NOCT, KCNN1, MAPK12, SPATC1, DBI, NDUFB9, TATDN1, NKD1, ADH5, DHX9, ACTRT2, CHLSN, CHRM3, SUN2, ELOVL1, AOC1, AZIN2,
SLC13A2, MPZL1, TP53BP1, DPP10, MORC2, PINLYP, SYT12, SLC35A1, RXFP4, ADAMTS2, JPT1, USP3, TENT5C, PFKFB3, MBTPS2, DIO3, RIPK4, PTHLH, SULT2A1, GMCL1, CADM2, PLCE1, CDR2, LINC02762, EPOR,
HORMAD2, SLC16A2, NPNT, SPEM3, MYO18A, ATP6V1G1, CLDN4, WIZ, RAB40B, WDR13, NAAA, RNF40, ZNF280C, NPHP4, KMT2C, ITGA5, STIM1, PHACTR3, S1PR2, KRT76, PHF13, EMC8, KCNG4, PLXNB2, PPM1N,
PPP1R3F, FBP1, ZBTB38, TSPAN32, ERI3, JUP, MUC3B, NEO1, MYL12B, JKAMP, MEMO1, DISP1, TNRC18, SFT2D3, GSTP1, SLC39A11, CD300C, MYBPC2, ERCC5, FASN, INAFM2, UBE2D1, ATP9B, MOCOS, TMEM114,
FHIP1B, TOGARAM2, SMARCE1, RAB40C, ARHGAP27, CLDN9, CD44, EIF3G, CIMAP1B, TMEM54, RBM12B, IRF1, CNGB1, ZC3HC1, ING3, NID2, SSTR5, CUL7, KNDC1, SH3BP4, MIGA1, MAP3K9, ZBTB12, FRAT1, TREX1,
NSMCE1, NUP188, DOLK, APP, SLC35F3, KCNQ2, ZNHIT1, UBA6, UBR7, PTPRU, ARHGAP10, TBX1, RCAN3, XKR7, MDM2, VSTM2A, ERN1, PARP8, MICU2, CENATAC, PPP5C, RPUSD4, SIRAL1, TRPM7, GLMN,
PLEKHG6, XPO5, TH, PLEKHA2, PRKCA, PSME2, FAM89B, HGFAC, ZNF251, CBLL1, SCUBE2, AQP7, KCTD12, CDK7, SLAIN1, GPR180, ACADM, ACADL, MAPK15, CCDC87, CCS, CHERP, AKT1, TEX44, STARD3NL,
VEGFA, EIF4A1, NKPD1, SBSPON, TERB1, DOC2B, GTF2IRD1, PHLDB1, IL9, SLC9C2, TRABD2B, PLPPR4, LSM12, SNX8, ACSF3, LRRC8D, MYO19, PIGW, PNO1, RNPS1, ALKAL1, DUSP7, LHFPL3, TTLL11, PITX1,
EGLN3, GLIPR2, ISOC2, SEC22A, DNAJA2, CBLN1, SFR1, SLC7A8, MIS12, GALNT14, TAF7L, TMEM150C, CHD3, NUDT2, IGFBP4, ZBTB47, LDAF1, C1QL2, WNT4, PRSS12, ASPHD1, ANGEL2, MAP4K4, PM20D2, SCAND1,
PADI1, GNPDA1, PTGFR, TMEM26, PRR11, IFT70B, FST, APBB1, SMIM43, UBTF, AIFM3, HTR2C, ELAVL1, SLC35F2, PNKD, TSPAN15, PLEKHM3, SEZ6L, ATP5PO, ACSS1, FAT3, ACOT1, ALDH3B1, ALDOC, LRIF1,
MYO15B, PNLDC1, GTF3C5, NCALD, ZNF777, MARCHF2, SLC49A4, TAFA4, PRRT3, BEX2, DKK3, FYB2, PACS1, PEX39, MAGI2, ITGA2, KIAA0930, PRPF18, IQSEC1, ABCC5, ADAT3, KCNK6, ZNF205, APEH, CGREF1,
SLC2A6, COX18, TBC1D5, LAMA4, EFR3B, STRN3, ARHGEF17, CLDN23, CRELD1, SELENOK, ALS2CL, MMP2, TMIE, USP15, KALRN, FCF1, AREL1, CYP2S1, SRSF9, KASH5, GRIA4, CREG2, ANKRD13D, ARFRP1, HSP90AA1,
PRSS22, PLVAP, PRR35, ARF5, PIK3AP1, ETFDH, DIABLO, NKAIN4, LZTS3, RNF139, CCKAR, TINAGL1, SDR9C7, TSPYL5, CDX1, ZNF277, DOCK4, LAMC1, PDF, SORBS1, COL16A1, NECTIN4, CHRM4, ADAP1, TSEN34,
KDM2A, MISP3, ETFA, PPP1R9A, SLC40A1, CDH24, RTP3, ULK1, UPK2, SLCO3A1, ZNF212, SMOC1, CDC42EP5, RPS6, BRD4, PTPRM, RFNG, VPS13D, SERHL2, MYCBP2, ADD1, ACKR5, TSR3, GNPTG, ERBB3,
TAF3, HVCN1, PRRT2, KIF2A, MAP2K3, LBX1, ABCB10, NXT1, IL7, PHOSPHO2, CFAP210, DNAH11, COPRS, TCF24, POM121, RNF121, XNDC1N, WNT3A, ZCCHC14, MMS22L, ISL2, NFE2L2, ZBTB35, RBSN, SESTD1,
CAVIN1, KRTCAP3, SPMIP9, TGFA, KIF2B, SRP14, SAXO3, TPGS1, LTN1, KLF11, LRRC36, TUBA1B, PCDH1, EVA1B, CPHXL, KLK6, FLCN, RIMS3, SBF1, CFAP410, LRRC4B, TMEM183A, KDELR3, NTN1, MPG,
SH2B1, KRT24, SPAM1, UGT1A7, SLC39A3, YTHDF1, DIRAS1, RELL1, CD8B2, CATSPERE, SLC51B, DNAJC17, ZFYVE19, CARS1, GATA5, UNC13D, AKR1B10, TRPT1, RGS12, WDR81, CGN, ZNF274, EBPL, GPR179, TOGARAM1,
CES1, TNPO1, CNKSR3, CCM2, SCAF1, LHFPL6, FAM222B, IFI30, ZNF48, MOSPD1, FAM167A, GATA2, RAB27A, MAP1B, PRR23B, CCDC50, CALML4, NKX6-3, FAM174B, DUSP13B, JAKMIP1, RABAC1, ELFN2, HASPIN, SLC25A41,
NAA38, DMXL2, ZNF213, FANCD2OS, DICER1, HSPA4L, TBK1, ZNF519, SLC25A28, UBE2Z, FEV, CORO1C, CRTC1, CARD19, HAVCR1, MTFR1L, CTTN, KPNA2, VRK2, UACA, RAB21, SLC26A6, SRSF4, ITGB3, MAZ,
ABCF2, TC2N, WBP4, GARRE1, KCNK3, ZNF532, SLC23A3, USH1G, TAPBPL, SLC22A23, SH3KBP1, MTFP1, ERGIC3, PSENEN, GALNTL6, DOCK1, TESC, WFDC11, YAF2, ZNF593, BIRC3, TRIM66, PDZD8, ZNF250, BORCS6,
PRADC1, COL5A3, TMEM239, EPX, DTWD2, RILPL1, NANOS3, MSANTD2, MEF2A, MICAL2, OBI1, STING1, PLEKHO1, POLR3E, NT5DC2, STAU2, BOD1L1, ACP7, RRAD, PLP2, PDLIM4, ARIH2, CADPS2, HES7, SLC2A5,
PCDHAC1, CNKSR2, HOXD1, NCAN, ERVFRD-1, TDRD1, KPNB1, FAM168B, LRRC45, FBXL4, KRTAP13-3, HSPB8, HPD, FBXL2, TRPC4AP, XAF1, CPOX, TCTA, CLCN2, POLR2H, CHRNB3, GSTCD, TSGA10, GNB1L, TMEM132C,
BGN, CCNY, ZBTB42, ADGRF5, CENPF, ANO10, ABCB6, NTM, PGAP1, ACKR4, NEXMIF, LPAR1, CLCA2, ARHGAP21, TONSL, UXT, ESRRA, MYOC, NRTN, KIAA0513, CCNYL1, GAB2, MUC5AC, TMEM198, AK9,
RCC1L, ATG16L1, GLG1, TMEM185A, ASAP3, P2RY14, TREML4, ASCC1, MTIF2, CYB5A, NCOA5, GPAA1, TIE1, CNGA4, SIX2, USP1, FOXH1, TRIM67, OR7D4, KCNH1, TFF2, MARK2, PHETA1, PERP, CHRNA9,
NPM3, SPRYD4, ZNF687, ALX4, STX2, NIPSNAP2, IL23A, ANKS1B, USP32, CCNDBP1, CHIA, MYO18B, HMGB2, INSL3, TBR1, BACH2, CYP4F12, RPS11, PDZD11, VCP, GLRX3, SSTR2, SLC2A10, ANPEP, HAAO,
RNF169, SLC17A2, PDK2, SYNJ2BP, TNRC6A, FOXI2, SRD5A3, GNB3, PLPP4, NUDCD2, ZCCHC2, BEAN1, LRIG3, GEN1, MIB2, NADK2, ADCY4, BPHL, KNTC1, TMSB10, EPHA8, B3GNT5, PTPRD, TDO2, HOXD12,
RELA, SLMAP, CCDC93, MDK, PRKD1, BLTP2, DSE, LMX1B, CTCF, VASN, GDPD5, ZSCAN29, HMCN2, SPTB, U2AF1, SLC25A24, FBXO33, RPL10A, HIP1, CENPC, DHH, RTRAF, PYGO2, SPC25, HTRA3,
CYB561, GATA4, CNOT11, HTR1F, LAMC3, RASSF1, MRPS31, SEMA4A, SIRT3, OST4, CEP89, FAAP24, KCNG3, NKD2, CA9, TMEM132B, NEK10, SLC4A5, TUT7, IFIT3, CAMKMT, RFX5, NDUFS7, ZFYVE28, OTOG,
IQUB, EMSY, SUSD3, B3GALT4, ABHD17B, RASD1, YDJC, TDG, TCL1A, IL20, RNF185, ZDHHC17, TSKU, LONP1, CHST7, JUN, CCR7, MICOS13, TEX2, SRD5A2, AP3M2, CCDC92, RRP1B, NDUFAF3, CER1,
ACVRL1, RARS2, ORC3, ZDBF2, MTR, B4GALNT2, CDK5RAP2, GLDN, MACROD2, MINDY1, HS6ST1, F11R, MACO1, SECISBP2L, EPHX1, STX1B, ACTR2, CCDC71L, SLC35G2, MYH10, E2F1, TYROBP, EFEMP1, SMAD5, RHCG,
ALG5, SCRIB, SEC24B, TFCP2, LYPD6B, NR2C2, LINGO1, ZNF319, TBXAS1, TMEM121B, TERF1, CYP4F3, C1R, NOXA1, ZGPAT, KDR, SDF4, B3GALT6, EHF, CMTM8, PTGR2, CCDC32, GALNT18, RPS8, PSMB2,
TIAM2, CEACAM19, SDF2L1, ATP2C2, APLP1, OR5D14, SCRN1, TNFSF11, HHATL, RETNLB, ATP8B2, ZBTB48, TAB3, EEF1D, PGAM2, NCOR2, CPT1B, TKT, MCTP1, RNF111, SERPINE3, BOLA3, CCNI, QNG1, BRIP1,
SIAH1, EMD, IL11, TMEM190, DLEC1, ATRAID, POU5F1, TOP6BL, LDLR, TBC1D4, CDC42, MARVELD2, SLC12A9, SUPT16H, GDPD3, CD52, MYH14, CCN5, TPK1, SLC6A5, SMIM29, SST, PLEKHM2, TOMM20, SORCS3,
USP25, CDK6, WIPF3, NUP54, PLAA, ARHGEF37, CBLN4, HMGN1, CXCR4, STRADB, STX3, SERPINB10, ADAM15, PMM1, NKX2-3, BLOC1S5, SH3BP1, AVL9, PYY, MX1, PPARG, ZBTB7B, CRACR2A, LRRC27, IPO8,
DERL1, SPATA45, SIDT1, SIGLEC1, BCL2A1, CDCA8, OSBPL2, RLN1, LFNG, TYW5, ATE1, ALDH1A3, CKM, TMEM174, SNCG, RNF168, TTC6, GET4, SIN3B, HIC1, SLC66A3, MAD2L1BP, RNF126, TREX2, GNG3,
SH2D1B, DNAJB1, TECR, SNAI3, FBF1, SPHKAP, PRSS8, RBM41, SSC5D, TMEM95, CPLANE2, ZNF740, CD164L2, ABO, ZNF263, AGBL1, KIF26A, ZNF653, HUNK, ZNF428, BHLHE22, AOPEP, PPP2R2B, S1PR3, FAM53C,
EDC4, ADGRA2, TSPAN14, LEMD1, OR8G5, CYBA, POTEF, ANKRD33, TNFRSF1B, GART, FREM2, TCF21, MANBA, TIAM1, ANKZF1, CIMAP1D, ADORA2A, MED16, BLNK, DUSP15, LRRK1, TJP3, SDC4, HEY1, PPP2CA,
PLCD1, DUSP8, FXYD1, RASSF4, DSCC1, CACNA2D4, FAM81A, KCNJ5, SYNE4, EPHA6, MESP2, ZDHHC7, SOWAHC, SEPTIN10, HOXC12, RNASET2, CRYBG3, DAGLA, INA, ITM2B, HRNR, ZP2, UBXN1, CYP51A1, LIMCH1,
ZNF706, TUBB4A, DNAL4, CCDC149, ODAD2, GSG1L, ZC3H12A, KSR2, PTPN23, DENND2A, NAA16, SRRM2, STC2, NELFE, SKIC2, DNMT3A, MMEL1, FAM90A19, NDUFS8, AGRP, MAP2K5, SGK1, IQANK1, FOXE1, SIRT7,
PRSS27, LHX4, PHRF1, LIX1L, SUV39H2, GDF5, BICDL1, PDIA2, CEP135, ARL6IP1, AGER, FOXP3, PPP1R3E, CPT1A, SH2D4A, SSR4, KCNMB3, SYNC, IL13RA1, BMP1, LHX6, MRGBP, LRRC14B, JRKL, B4GALT2,
SERPINH1, ARRDC2, ARMC8, GINS1, INTS11, TBC1D10A, RRAS, KRTAP4-1, GAK, METTL26, PTPRA, FBXO22, LRRC47, CHMP7, MPIG6B, KCNIP1, PAQR4, CSF1, TAMM41, WDR83OS, OTUD7B, LTBP4, INTS1, CLIP3, KLRG2,
ITGA3, HERPUD2, COXFA4L2, GRAMD1B, POLR3H, SOHLH1, XPO6, RNF130, FYRD1, RNF152, GLRX5, TPSG1, DHX33, BRD7, TMCC3, ZDHHC1, NALF2, POLR1D, KIAA0040, PSMD4, RUSF1, TM2D2, AIPL1, OXR1, NKX6-2,
SLC1A6, CLPSL2, ADAMTS17, DNM1L, KISS1, CCZ1B, KDELR2, AMER1, TMEM200B, AKIRIN1, TNS1-AS1, TNIP1, ADAMTS5, ZFAT, TBX2, MATN3, POLRMT, CHD6, TAF4B, RHBDF1, NPM2, ANGPTL4, SERINC2, MFN2, LEMD2,
CERS4, BRCA2, EHD2, FAM3D, DDO, MMP16, FLVCR1, CCNB1, LRRK2, HES5, FAT4, SLC16A5, SYDE2, CEBPE, UPF3A, NEIL3, PGPEP1L, ANKRD50, PLXNB1, CDNF, TARS1, TLE1, ANKRD28, LSR, HEATR6,
GOPC, ZFP28, LRRC24, FTL, CACTIN, JRK, SYNDIG1L, KCP, MIURF, CHIC2, ACOX3, PISD, SACK1A, BUD23, EIF4ENIF1, CFAP74, KCNK16, MINDY4, GPSM1, ELOC, SOST, PLBD2, MARCHF6, MOB3C, GINS2
